Monocytes, Skin
Mus musculus, singleCellBase

Papers: Successful Anti-PD-1 Cancer Immunotherapy Requires T Cell-Dendritic Cell Crosstalk Involving the Cytokines IFN-g and IL-12 | Treg cells promote the SREBP1-dependent metabolic fitness of tumor-promoting macrophages via repression of CD8+ T cell- derived interferon-gamma
Tissue: Skin

Markers, PMID 30552023 (1):
Csf1r

Markers, PMID 31350177 (2):
- LyC
- Itgam (integrin alpha M)
